Relations of Homo sapiens FANCL in MSigDB transcription factor motif sets, through Pathway Commons

FANCL has its expression controlled by HSF2; TFDP1.